# congenital dyserythropoietic anemia type IIIa

Organism: Drosophila melanogaster
Source: Alliance of Genome Resources disease annotations
Evidence codes: IEA electronic annotation

A congenital dyserythropoietic anemia characterized by nonprogressive mild to moderate hemolytic anemia, macrocytosis in the peripheral blood, intravascular hemolysis, and giant multinucleated erythroblasts in the bone marrow and that has material basis in heterozygous mutation in the KIF23 gene on chromosome 15q23.

Associated genes (1):
- pav (pavarotti): implicated via orthology, IEA based on KIF23 (Hsa), Kif23 (Mmu)

Identifier: DOID:0111399
Synonyms: anaemia with multinucleated erythroblasts; anemia with multinucleated erythroblasts; CDAN3A; CDA type 3A; hereditary benign erythroreticulosis
Parent terms: is a autosomal dominant disease; is a congenital dyserythropoietic anemia
